GO term: trans-2-enoyl-CoA reductase (NADPH) activity
Species: Candida albicans SC5314
Database: Gene Ontology annotations
Description: Catalysis of the reaction: acyl-CoA + NADP+ = trans-2,3-dehydroacyl-CoA + NADPH + H+.
Identifier: GO:0019166
Parent terms: is a oxidoreductase activity, acting on the CH-CH group of donors, NAD or NADP as acceptor
Aspect: molecular function
Evidence codes: IBA biological aspect of ancestor

Genes annotated directly (1):
- CAALFM_C406360CA (uncharacterized protein): enables, IBA
